Disease: developmental and epileptic encephalopathy 31A
Species: Homo sapiens
Database: Rat Genome Database disease ontology annotations
Description: A developmental and epileptic encephalopathy characterized by onset in the first months or years of life of refractory seizures and global developmental delay from early infancy that has material basis in heterozygous mutation in the DNM1 gene on chromosome 9q34.
Identifier: DOID:0080437
Synonyms: DEE31; DEE31A; developmental and epileptic encephalopathy 31; developmental and epileptic encephalopathy 31A, autosomal dominant; early infantile epileptic encephalopathy 31; EIEE31
Parent terms: is a early infantile epileptic encephalopathy; is a autosomal dominant disease; is a developmental and epileptic encephalopathy
Evidence codes: IAGP association of genotype and phenotype; ISS sequence or structural similarity

Genes annotated directly (3):
- MBD5 (methyl-CpG binding domain protein 5): IAGP from ClinVar PMID:25741868
- DNM1 (dynamin 1): IAGP from ClinVar; IAGP from OMIM; IAGP from ClinVar PMID:15040446; 9 more
- LOC113839516: IAGP from ClinVar PMID:28492532
